L-amino acid transport
Canis lupus familiaris, Gene Ontology annotations

The directed movement of L-enantiomer amino acids into, out of or within a cell, or between cells, by means of some agent such as a transporter or pore.

Identifier: GO:0015807
Parent terms: is a amino acid transport; is a carboxylic acid transport; is a nitrogen compound transport
Child terms with annotated genes: L-glutamine transport (8); L-alanine transport (9); L-cystine transport (5); L-leucine transport (8); proline transport (9); L-serine transport (3); tyrosine transport (4); L-cysteine transport (2); L-glutamate import (21); L-lysine transport (6); L-histidine transport (2); L-alpha-amino acid transmembrane transport (60)
Aspect: biological process
Evidence codes: IEA electronic annotation

Genes annotated directly (1):
- SLC7A1 (solute carrier family 7 member 1): involved in, IEA

Further genes annotated to more specific terms (69):
- SLC22A2 (solute carrier family 22 member 2)
- SLC17A7 (solute carrier family 17 member 7)
- SLC25A13 (solute carrier family 25 member 13)
- SLC7A9 (solute carrier family 7 member 9)
- SLC38A5 (solute carrier family 38 member 5)
- VPS54 (VPS54 subunit of GARP complex)
- SLC7A7 (solute carrier family 7 member 7)
- SLC38A3 (solute carrier family 38 member 3)
- SLC38A7 (solute carrier family 38 member 7)
- SLC38A2 (solute carrier family 38 member 2)
- SFXN1 (sideroflexin 1)
- SLC1A7 (solute carrier family 1 member 7)
- SLC3A2 (solute carrier family 3 member 2)
- SLC1A4 (solute carrier family 1 member 4)
- SLC1A1 (solute carrier family 1 member 1)
- SLC36A1 (solute carrier family 36 member 1)
- MFSD12 (major facilitator superfamily domain containing 12)
- SLC6A7 (solute carrier family 6 member 7)
- SLC66A1 (solute carrier family 66 member 1)
- SLC38A9 (solute carrier family 38 member 9)
- SLC25A2 (solute carrier family 25 member 2)
- SFXN3 (sideroflexin 3)
- SLC25A15 (solute carrier family 25 member 15)
- SLC17A8 (solute carrier family 17 member 8)
- TTYH3 (tweety family member 3)
- SLC7A11 (solute carrier family 7 member 11)
- SLC25A29 (solute carrier family 25 member 29)
- SLC38A6 (solute carrier family 38 member 6)
- SLCO3A1 (solute carrier organic anion transporter family member 3A1)
- SLC43A1 (solute carrier family 43 member 1)
- SLC7A10 (solute carrier family 7 member 10)
- LOC100683471 (cationic amino acid transporter 3-like)
- SLC38A11 (solute carrier family 38 member 11)
- SLC16A10 (solute carrier family 16 member 10)
- CTNS (cystinosin, lysosomal cystine transporter)
- SLC1A6 (solute carrier family 1 member 6)
- CLN3 (CLN3 lysosomal/endosomal transmembrane protein, battenin)
- SLC32A1 (solute carrier family 32 member 1)
- SLC17A6 (solute carrier family 17 member 6)
- SLC25A26 (solute carrier family 25 member 26)
- SLC25A12 (solute carrier family 25 member 12)
- SLC25A18 (solute carrier family 25 member 18)
- UCP2 (uncoupling protein 2)
- SLC36A2 (solute carrier family 36 member 2)
- SLC38A8 (solute carrier family 38 member 8)
- SLC43A2 (solute carrier family 43 member 2)
- LOC482987 (b(0,+)-type amino acid transporter 1-like)
- SLC1A5 (solute carrier family 1 member 5)
- SLC1A3 (solute carrier family 1 member 3)
- LLGL2 (LLGL scribble cell polarity complex component 2)
- A0A8I3P3R2
- SLC38A1 (solute carrier family 38 member 1)
- SLC15A4 (solute carrier family 15 member 4)
- SLC7A8 (solute carrier family 7 member 8)
- SLC47A1 (solute carrier family 47 member 1)
- A0A8I3NC10
- SLC6A17 (solute carrier family 6 member 17)
- TTYH2 (tweety family member 2)
- SLC38A10 (solute carrier family 38 member 10)
- SLC7A2 (solute carrier family 7 member 2)
- SLC25A22 (solute carrier family 25 member 22)
- SLC6A15 (solute carrier family 6 member 15)
- SLC3A1 (solute carrier family 3 member 1)
- SLC6A20 (solute carrier family 6 member 20)
- SLC1A2 (solute carrier family 1 member 2)
- SLC36A4 (solute carrier family 36 member 4)
- SLC7A5 (solute carrier family 7 member 5)
- SLC7A6 (solute carrier family 7 member 6)
- SLC38A4 (solute carrier family 38 member 4)
